# Csrp3 (cysteine and glycine-rich protein 3)

Organism: Mus musculus
Source: RegNetwork

Targets (28):
- Actn2 (actinin alpha 2)
- Adprhl1 (ADP-ribosylhydrolase like 1)
- Casq2 (calsequestrin 2)
- Cfl2 (cofilin 2, muscle)
- Ckmt2 (creatine kinase, mitochondrial 2)
- Cmya5 (cardiomyopathy associated 5)
- Cox6a2 (cytochrome c oxidase subunit 6A2)
- Glrx3 (glutaredoxin 3)
- Hjv (hemojuvelin BMP co-receptor)
- Ldb3 (LIM domain binding 3)
- Lmod2 (leiomodin 2 (cardiac))
- Myh6 (myosin, heavy polypeptide 6, cardiac muscle, alpha)
- Myl3 (myosin, light polypeptide 3)
- Myod1 (myogenic differentiation 1)
- Myoz2 (myozenin 2)
- Mypn (myopalladin)
- Nppa (natriuretic peptide type A)
- Nppb (natriuretic peptide type B)
- Pdlim3 (PDZ and LIM domain 3)
- Pln (phospholamban)
- Popdc2 (popeye domain containing 2)
- Prkce (protein kinase C, epsilon)
- Smpx (small muscle protein, X-linked)
- Tcap (titin-cap)
- Tnni3 (troponin I, cardiac 3)
- Tnnt2 (troponin T2, cardiac)
- Txlnb (taxilin beta)
- Yipf7 (Yip1 domain family, member 7)
